microRNA set: LRRD1
Species: Homo sapiens
Database: miEAA, miRTarBase mature

microRNAs (62):
hsa-miR-5089-5p, hsa-miR-93-5p, hsa-miR-6134, hsa-miR-302a-3p, hsa-miR-520g-3p, hsa-miR-2392, hsa-miR-6778-3p, hsa-miR-520b-3p, hsa-miR-1227-3p, hsa-miR-520h, hsa-miR-520a-3p, hsa-miR-1193, hsa-miR-20b-5p, hsa-miR-106a-5p, hsa-miR-4438, hsa-miR-3689d, hsa-miR-558, hsa-miR-7847-3p, hsa-miR-619-5p, hsa-miR-186-3p, hsa-miR-6827-3p, hsa-miR-150-5p, hsa-miR-302b-3p, hsa-miR-106b-5p, hsa-miR-4731-5p,
hsa-miR-4487, hsa-miR-5186, hsa-miR-18a-3p, hsa-miR-6790-3p, hsa-miR-324-3p, hsa-miR-302e, hsa-miR-20a-5p, hsa-miR-340-3p, hsa-miR-6821-3p, hsa-miR-378a-5p, hsa-miR-6787-3p, hsa-miR-6504-3p, hsa-miR-4252, hsa-miR-3620-3p, hsa-miR-519d-3p, hsa-miR-1913, hsa-miR-526b-3p, hsa-miR-6848-3p, hsa-miR-6807-5p, hsa-miR-512-3p, hsa-miR-17-5p, hsa-miR-372-3p, hsa-miR-520e-3p, hsa-miR-520c-3p, hsa-miR-6880-5p,
hsa-miR-302c-3p, hsa-miR-6752-3p, hsa-miR-6843-3p, hsa-miR-6851-5p, hsa-miR-302d-3p, hsa-miR-3160-3p, hsa-miR-550b-2-5p, hsa-miR-6506-5p, hsa-miR-5589-5p, hsa-miR-520d-3p, hsa-miR-7151-3p, hsa-miR-373-3p
